microRNA set: GO0031490 chromatin dna binding
Species: Rattus norvegicus
Database: miEAA, miRWalk GO mature

microRNAs (6):
- rno-miR-34a-5p
- rno-miR-27a-3p
- rno-miR-23b-3p
- rno-miR-127-3p
- rno-miR-132-3p
- rno-miR-27b-3p
